Gene set: membrane organization (GO:0061024)
Species: Danio rerio
Database: FishEnrichr library GO Biological Process GeneRIF Predicted zscore
Set type: genes predicted for the term from their co-expression with genes already linked to it

Genes (111):
- vgll4l (vestigial like 4 like)
- slc16a3b (solute carrier family 16 member 3b)
- nipblb (NIPBL cohesin loading factor b)
- epcam (epithelial cell adhesion molecule)
- epb41l5 (erythrocyte membrane protein band 4.1 like 5)
- elavl1a (ELAV like RNA binding protein 1a)
- cxadr (CXADR cell adhesion molecule)
- fbl (fibrillarin rRNA 2'-O-methyltransferase)
- prmt6 (protein arginine methyltransferase 6)
- micall2a (mical-like 2a)
- uhrf1 (ubiquitin-like with PHD and ring finger domains 1)
- desi2 (desumoylating isopeptidase 2)
- ccnb1 (cyclin B1)
- prpf8 (pre-mRNA processing factor 8)
- tbx16 (T-box transcription factor 16)
- ryk (receptor like tyrosine kinase)
- lpar2b (lysophosphatidic acid receptor 2b)
- lnx2b (ligand of numb-protein X 2b)
- caprin2 (caprin family member 2)
- esco2 (establishment of sister chromatid cohesion N-acetyltransferase 2)
- llgl1 (LLGL scribble cell polarity complex component 1)
- hdac1 (histone deacetylase 1)
- vrtn (vertebrae development associated)
- cnot8 (CCR4-NOT transcription complex, subunit 8)
- smad5 (SMAD family member 5)
- gdf9 (growth differentiation factor 9)
- pard6gb (par-6 family cell polarity regulator gamma b)
- cdh1 (cadherin 1, type 1, E-cadherin (epithelial))
- vangl2 (VANGL planar cell polarity protein 2)
- plk1 (polo-like kinase 1 (Drosophila))
- vox (ventral homeobox)
- asz1 (ankyrin repeat, SAM and basic leucine zipper domain containing 1)
- fermt2 (FERM domain containing kindlin 2)
- pak4 (p21 protein (Cdc42/Rac)-activated kinase 4)
- tbp (TATA box binding protein)
- sox11b (SRY-box transcription factor 11b)
- plxnb2a.1 (plexin b2a, tandem duplicate 1)
- ccnb2 (cyclin B2)
- ctsba (cathepsin Ba)
- plrg1 (pleiotropic regulator 1)
- ctcf (CCCTC-binding factor (zinc finger protein))
- rac1a (Rac family small GTPase 1a)
- dkc1 (dyskerin pseudouridine synthase 1)
- gspt1l (G1 to S phase transition 1, like)
- piwil2 (piwi-like RNA-mediated gene silencing 2)
- ncapd2 (non-SMC condensin I complex, subunit D2)
- brd2a (bromodomain containing 2a)
- ajuba (ajuba LIM protein)
- ezh2 (enhancer of zeste 2 polycomb repressive complex 2 subunit)
- foxh1 (forkhead box H1)
- mych (myelocytomatosis oncogene homolog)
- aurka (aurora kinase A)
- pou5f3 (POU domain, class 5, transcription factor 3)
- galnt3 (UDP-N-acetyl-alpha-D-galactosamine:polypeptide N-acetylgalactosaminyltransferase 3 (GalNAc-T3))
- prdm5 (PR domain containing 5)
- ippk (inositol-pentakisphosphate 2-kinase)
- ssrp1a (structure specific recognition protein 1a)
- gna13b (G protein subunit alpha 13b)
- rbpja (recombination signal binding protein for immunoglobulin kappa J region a)
- chd8 (chromodomain helicase DNA binding protein 8)
- chd7 (chromodomain helicase DNA binding protein 7)
- sall4 (spalt-like transcription factor 4)
- smarca4a (SWI/SNF related BAF chromatin remodeling complex subunit ATPase 4a)
- znf574 (zinc finger protein 574)
- amotl2a (angiomotin like 2a)
- llgl2 (LLGL scribble cell polarity complex component 2)
- tnpo2a (transportin 2a)
- sox19b (SRY-box transcription factor 19b)
- asb11 (ankyrin repeat and SOCS box containing 11)
- mapk14a (mitogen-activated protein kinase 14a)
- ccne1 (cyclin E1)
- sox3 (SRY-box transcription factor 3)
- fgfr1a (fibroblast growth factor receptor 1a)
- axin1 (axin 1)
- lmo7b (LIM domain 7b)
- tor1 (torsin family 1)
- tmprss4a (transmembrane serine protease 4a)
- ccnd1 (cyclin D1)
- hcfc1a (host cell factor C1a)
- ctnna1 (catenin alpha 1)
- ddx39ab (DExD-box helicase 39Ab)
- her5 (hairy-related 5)
- ttk (ttk protein kinase)
- myh9a (myosin, heavy chain 9a, non-muscle)
- rab8a (RAB8A, member RAS oncogene family)
- slc43a1a (solute carrier family 43 member 1a)
- snai1a (snail family zinc finger 1a)
- rarab (retinoic acid receptor, alpha b)
- nucleolin (nucleolin multifunctional protein)
- anln (anillin, actin binding protein)
- spns1 (SPNS lysolipid transporter 1, lysophospholipid)
- micall2b (mical-like 2b)
- cdc25b (cell division cycle 25B)
- jmjd6 (jumonji domain containing 6, arginine demethylase and lysine hydroxylase)
- itpr3 (inositol 1,4,5-trisphosphate receptor, type 3)
- snu13b (SNU13 homolog, small nuclear ribonucleoprotein b (U4/U6.U5))
- ror2 (receptor tyrosine kinase-like orphan receptor 2)
- sox19a (SRY-box transcription factor 19a)
- pip5k1aa (phosphatidylinositol-4-phosphate 5-kinase, type I, alpha, a)
- ctnnb2 (catenin, beta 2)
- tjp3 (tight junction protein 3)
- sass6 (SAS-6 centriolar assembly protein)
- gdf3 (growth differentiation factor 3)
- racgap1 (Rac GTPase activating protein 1)
- ehd1b (EH domain containing 1b)
- irag2 (inositol 1,4,5-triphosphate receptor associated 2)
- dtl (denticleless E3 ubiquitin protein ligase adapter)
- tdgf1 (teratocarcinoma-derived growth factor 1)
- ncaph (non-SMC condensin I complex, subunit H)
- aspm (assembly factor for spindle microtubules)
- cdt1 (chromatin licensing and DNA replication factor 1)
